Organism: Homo sapiens
Source: miEAA, GO Annotations mature

microRNAs (2):
hsa-miR-17-5p, hsa-miR-27b-3p

microRNA set: negative regulation of receptor-mediated endocytosis involved in cholesterol transport (GO:1905601)
